# inviable after spore germination, without cell division, with branched, elongated germ tube

Organism: Schizosaccharomyces pombe
Source: PomBase single-locus phenotype annotations

A phenotype in which a spore germinates to produce an elongated, branched germ tube, but does not go on to form a viable dividing cell.

Genes whose perturbation gives this phenotype (6):
- bgs1 (primary septum and spore wall linear 1,3-beta-glucan synthase catalytic subunit Bgs1): bgs1delta (deletion, microscopy) PMID:23697806
- byr4 (two-component GAP Byr4): byr4delta (deletion, microscopy) PMID:23697806
- myo2 (myosin II heavy chain myo2): myo2delta (deletion, microscopy) PMID:23697806
- rrn5 (RNA polymerase I upstream activation factor complex subunit Rrn5): rrn5delta (deletion, microscopy) PMID:23697806
- sbg1 (actinomyosin ring linker protein Sbg1): sbg1delta (deletion, microscopy) PMID:23697806
- tfb1 (transcription factor TFIIH complex subunit Tfb1): tfb1delta (deletion, microscopy) PMID:23697806

Identifier: FYPO:0002515
Synonyms: inviable after spore germination, without cell division, branched, elongated cell; inviable following spore germination with elongated, branched germ tube; inviable germinated spore, without cell division, with elongated, branched germ tube; lethal after spore germination, without cell division, with branched, elongated germ tube
Parent terms: is a inviable after spore germination, without cell division, with elongated germ tube; is a inviable branched, elongated vegetative cell
Child terms with annotated genes: inviable after spore germination, without cell division, with swollen, branched, elongated germ tube (4)
